# SEC14L1

Organism: Homo sapiens
Source: miEAA, miRTarBase mature

microRNAs (5):
hsa-miR-708-5p, hsa-let-7c-3p, hsa-miR-320c, hsa-miR-320a-3p, hsa-miR-92a-3p
